Gene list: KYM1
Species: Homo sapiens
Database: Harmonizome dataset DepMap CRISPR Gene Dependency
Description: cell line derived from soft_tissue (Cancer Cell Line Encyclopedia)
Link: https://depmap.org/portal/cell_line/ACH-000607
Set type: cell line
Association: gene-cell line associations by sensitivity of cell line to gene knockdown
Measurement: relative cell proliferation

Genes (1177):
SNCA ALOX12B AIRE IRF5 FITM1 CD72 UCN3 LRP6 PEBP4 GJB6 HERC6 AFAP1L2 DNAL1 EPHB1 C5orf24 PHYH FTHL17 YWHAH ST8SIA6 ACSS1 HYAL3 TRPC4 F12 ZIC2 TGFB1
ITGAM CHD6 DCAF4 FAM89A ATP1A3 RTL8B LRRC66 C8B PELI1 MBD1 SNX11 UBQLN2 PRRT2 VGLL4 JPT2 AGBL2 PMP22 ZBTB47 FAM117B ABHD14A EPOR MAP1A TMEM95 HIRIP3 WASF3
ABHD12B ETNK2 TMEM161B FGF18 TMC4 APLF ERMAP INA RBM3 CHPF RUBCN MYH14 DVL3 DMRTA1 KCNK3 ABI3BP DBN1 WFDC5 ZNF836 ANK1 RAB11FIP5 TCEANC2 RNF10 RBM20 FBXL3
DDX4 CLDND1 TPCN1 SNX33 SHD NICN1 RASIP1 USP4 MAST4 ZNF708 ADCY6 PDGFA PRSS33 HSPA12A MSR1 NMBR FGF2 SCN8A HABP4 PAQR7 PRXL2A PLCD4 CAMK2G APEX1 DVL2
SFRP1 APOBEC3D TLX3 LYPD3 IER5 SLC41A1 CCDC14 GGT7 GALNT10 ALAS2 SCGB2B2 ZNF521 FRYL HHIP KCNE1 PRKAG3 NFAT5 UROC1 FGFBP1 HYAL2 HBEGF SP5 CHSY3 IL7R TM6SF1
RNF152 COBLL1 SLC25A37 DACH1 PRM2 TMEM72 TRIP4 CDC14B PRNP CD83 OR1F1 KRTAP8-1 GBP2 CA2 PKDCC FTSJ1 SLC8A2 SERPINB6 PRICKLE3 LOXL4 ZNF787 PXMP4 LMO4 REG1A FBXO33
CYP46A1 VEGFD RASEF DCXR ZDHHC24 OTOF TGFA AIG1 RECQL5 CC2D2A LVRN MAP7 SLC15A3 TMEM106B PROCR GUCY1B1 ITFG2 TOP6BL SPINK7 DBF4B PPP1R12B RFPL3 RGS8 MYT1L SCX
MEGF11 HSF4 MYH2 NKX2-5 TMEM132E PHIP PDZD7 DDB2 GZMB ZNF329 LHX4 ZNF500 NRP2 OR52M1 MIDEAS ENDOD1 CASQ1 PMEL RIPOR3 OR2H1 UBR7 RSPH6A LRFN5 GPR135 PITX3
VNN1 CCDC167 SLC27A2 CLDN11 MET HOXC6 SLC39A4 PANK1 CFHR1 OR2C3 SALL2 SACK1E LAMC3 ZC2HC1C MSC ABCA3 TBXAS1 FLT3LG DMXL2 MYO19 THAP9 BRWD1 ZKSCAN4 DLK2 FAM221A
ADCY9 ZBTB20 ALKAL1 PRIMA1 ZSWIM2 SEPTIN3 TMEM263 ZMIZ2 SLPI PRX SPNS2 CDK14 NIF3L1 IL31 KLHL17 SULT2B1 FCRL6 KCNK9 RBP3 MAGEA6 ZNF229 IZUMO1 LAYN ECE1 EFNB3
DUSP8 NUMB ATG14 SLC25A18 ZNF552 ARFGAP3 RILPL1 MAP3K3 NANOS3 TK2 COA1 MELTF ENOSF1 ZC2HC1A TNFSF12 TNRC6C TERB2 IFIH1 NRN1L TAB2 ACRBP MVP RSPH4A FBXO3 RNF222
C1orf198 FNDC10 KIAA0825 CCN5 WRAP53 KDM1A LRRC57 SIGLEC10 MTARC2 KDM5A LONRF3 TM7SF3 PTPRF RAI1 SCNN1G FBXO24 VPS37B AGO2 GLI1 RAP1GAP2 PON1 ZNF606 CYP2B6 RNF26 RCN2
ENDOU NPFFR1 TXNDC11 TNFSF8 ABCC8 EPB42 MAN1A2 PCIF1 RGS21 CALHM5 KRTAP12-1 SMARCC2 RBMXL2 SHH PRDM6 MYSM1 TMEM121 LGR4 MBD3 GANC TEX264 SUMO1 ZNF157 SETD9 ACKR4
KLHL21 SYBU INO80C EPHX3 MOV10 MACC1 SNX5 PPP1R26 NABP2 GARNL3 SRXN1 FBXL15 GPR88 TMEM190 TMEM139 GTPBP1 SNX21 GAB4 ART1 NAP1L5 FEM1A DNAH3 TRIM17 TSPYL2 ZP1
TPM1 PDCL2 CRYBA4 GLIS2 AVPI1 TRAF7 DSPP FOXL2NB STAT5A GPR52 PNMA1 KRTAP26-1 SP140 GHRL ADAM8 OCA2 OSBPL9 C1QL3 SLC23A3 SRI SRPK2 JAML OCLN SLC2A10 KRT15
ZNF469 ZNF367 SESN1 DISP2 CDK16 OSCAR KCNK15 ARK2C ENPP7 EGFL8 ATG101 CEP57 PHF6 ITGB2 MAMDC4 FBXL8 GTPBP2 DACT3 MCM8 TCTA SERTM1 PSRC1 USP24 FGF3 HDAC10
PAPSS2 GORASP2 FGF20 PIGO MOK IGF2BP3 TWF2 RGS5 RIPPLY3 ROM1 RAB3B CUL4A PLA2G2E G6PC3 ADORA2B OR51Q1 TLCD3B HDGFL2 FUZ FCHSD2 PLTP LARP1B ANKRD54 MPZ PDE8A
KCNIP3 COX8C HMGCLL1 PKIG ATN1 TGM5 SNX17 ZNF569 LIPI LASP1 OSBPL11 NOS2 DAPK1 SLTM JAKMIP1 GATD3 RPS6KA5 N4BP3 H2AZ2 SLC66A2 MRGPRX2 RASSF5 ADPRHL1 FOXL2 LTC4S
KCNG3 ANXA2R ZSWIM7 GCA ZNF18 NAA11 CDK2AP1 MGARP PCDH9 CEP164 MALSU1 FSCN1 MGAT2 PRODH AGRN OTUB2 NFATC4 LRRC74A PLEKHG1 LRRC3C NKAIN1 VAV2 CCDC78 NYAP1 SORBS3
GDAP2 NAGLU SDCBP2 TNFRSF12A TTL ULBP1 C9orf85 LTN1 NUPR2 CBARP CYTH3 ARID4B DUOXA1 PPP1R37 DDAH2 SNTB2 SFR1 BICDL1 ASB4 JCAD TSNAX HPX DCAF10 IGFALS CLK1
VSTM5 RPUSD2 PALM XPA DAPP1 FAIM2 ASIC4 PRELP SLC25A43 IFI30 NRP1 SLC30A5 HMGA2 OR52K2 PLXND1 TDP1 DLK1 ANGEL1 RTL5 ELF1 ACP2 OR4D1 RBM23 GCNT2 TBX21
RAB4A KLHL34 ZXDC GAGE12H NRIP2 MBD4 TMEM9 KDM4B KRT32 CCR4 FIBP PCP4 RPA4 CORIN OR2G3 NODAL SUB1 CYTH2 THYN1 TF GLRA3 RAB30 OLIG3 ZFR DUSP12
GTF2H5 PUS3 LHX5 SPINK14 CDCA7L SGSH RBM38 CSNK1G2 CYP27B1 UBAC1 ASB10 PCED1A BIRC2 PID1 TCF7L2 YWHAG TREML1 SLC25A29 GID8 TMLHE DIS3L APC2 IZUMO4 DNAJC1 SLC37A2
DYNLT4 TLCD5 CNNM1 H2BC26 SORCS2 SCTR HOXB9 KCNC3 TKTL1 SNTG1 TMEM120B SPEM1 KRT34 AP4S1 TTC9C TAP1 RB1CC1 THY1 CNPY4 SEMA3C AEBP1 ABHD6 NEUROG3 INO80D IL11
SLC5A7 CASKIN2 NMRAL1 VPS37C RTBDN QRICH1 ISX NR1I3 TRIM43 ABI2 PHACTR4 SLC2A7 IL17REL ACTR5 TNFRSF8 POU4F2 PIK3IP1 BPIFB1 FOXP2 ATF6B SEPTIN5 THSD7A PI4K2A NAV3 DCBLD2
KDM7A SQOR SDR42E1 HIBADH KAT7 SLC7A13 GFOD1 FGF11 VSIR SETD4 APOD PRR30 RNLS FLNB TMEM177 FBXW9 NFKBIB ATG7 ENOX2 KRIT1 TET2 NLGN3 NAA40 DMRTA2 CCR5
PSENEN CDK5R1 ADAM23 SRSF9 RPGRIP1 RHO PNPLA5 ZIM2 SLC16A7 BAG4 DPRX FAM162A GARIN2 ZNF224 OR2S2 TBX6 OR2A5 SELENOO CDH23 ACTG2 CCDC198 NAIF1 LCMT2 CCBE1 TM7SF2
CDKN1C OR4K13 C8orf33 PLD1 LRFN4 KDR FAM162B TPBG KCNQ1 YWHAB FRMD4B H3C10 CDHR3 ATRX ACSM1 TMEM222 NDST3 RBM43 INSRR RBM34 FLT4 DCST1 FGFR1 FOXI1 NSUN5
P4HA2 GLIPR1 PTK2B HERC2 TRAF1 CHST3 TMEM176A SEPHS1 TSPAN1 APP MAPRE1 ANKRD34A SPSB2 TIMP2 CCDC190 MAGT1 ARTN TCEAL1 PDCD4 XPC BLOC1S3 NAGA SLC22A23 DNALI1 COL4A2
UPK2 TM2D3 SPOPL MEMO1 PRMT3 KREMEN1 RHBDF1 TLE5 CELA1 CEP250 TMEM230 KAT14 PDE4B DNAJB14 H3C1 CAPN7 GOLPH3 UNC45B ANGEL2 MMADHC DLX1 MIB1 VSTM2L CPD ZNRF1
MOBP ARHGEF18 NUDT16L1 CILP2 SALL4 HCST CACNA2D1 RALBP1 NT5DC2 PLEKHH3 IFIT2 NECAP1 TRMT2B B3GALT2 RNF25 PER2 PROCA1 RHBDD2 CDS1 PSTPIP1 DHX58 TSNAXIP1 ATL3 GNLY RPE65
AMPD3 BEGAIN ENTR1 KHDC1L R3HDM2 INTS13 CFAP221 TMEM150C TRIM41 GRPR DPP10 RNF223 PHYKPL NR2C1 CWF19L1 ZNF8 MSL2 HNRNPUL2 TLR5 PRXL2C ATP2B4 MTCH2 ITPKB SGCA PDZRN3
TM9SF1 MSH3 LTB4R SCG5 CRLF1 PSG5 GAB2 EMSY TNKS ZMYND10 LXN MXRA7 PRSS35 GUCY2D CCDC17 LMAN1L GORAB PRDM7 FOXO3B EED SLC17A6 SLC30A10 CFHR2 OR1E2 SPATA21
ATP5MGL TBX22 NDST4 RPRD1A CFAP126 S100A12 PAQR5 CTRB2 CYP3A4 ABHD4 POGZ HLA-DMA GGTLC1 TPCN2 LINGO4 HMCES HINT3 MYOM2 AKAP14 WNT8A EFHD2 BECN1 BATF2 GRIK3 FAT4
NDNF ANXA7 CIMAP2 MAP1S ANKS1B SHOX2 CBS SERPINA1 SIGLEC11 TMEM185B ARHGEF19 CDA SLC2A5 GPR4 TACC1 ZNF662 CLPTM1 KIF3C VCPIP1 WDR89 PPP4R3A SH2D3A ATG12 ERGIC1 IL6ST
GPR146 MGAT4C ITGA4 YPEL1 CYP4F3 CHP1 CCDC74B LIN28B CYB5A SH2D7 NBEA TUBA1A AFAP1L1 SLA RASL10A PIM3 STAT3 MECP2 ZDHHC21 MPV17L2 CHCHD3 HPDL EMC8 MICALL1 CASTOR1
SLC1A7 HSD3B1 ALKBH6 POU3F4 HSPB6 FRMPD1 GUCA1B SERTAD3 ATP5MK EID2B AP3B2 ZFYVE9 KCNJ4 KLF6 DNAAF2 DVL1 PCYT1B SRGAP3 MTERF3 BRINP3 LEPROT NF2 TCP10L OR4C13 RBM33
SZT2 PEX39 APTX MTA2 KRTAP5-6 MSL1 COMMD8 ORMDL2 SIGMAR1 BARHL2 FAM194C TMED7 OCIAD2 RAB34 KHNYN ATP1B3 MIXL1 DUSP10 ZGRF1 CRX MAP3K7 CYB5R4 ZFX PGBDF PDIA4
TSLIG3B PPP1R14A ITM2B C1orf74 GATAD2A ARMC6 ZNF644 PPEF1 COL5A2 FCN1 MYOC LYSET BARX2 OR56A1 OR2AP1 ZNF48 KIAA1143 MYT1 PCDHGA3 TMEM254 FAM135A PTDSS1 OPRK1 REG4 TEX13B
PGBD4 NFIL3 CTBS GJB5 ZSCAN20 FER1L6 ASPHD1 B9D2 C19orf67 ASB8 SAXO5 SLURP1 PSMB9 IGF2 WDR47 ABCC1 QDPR BHLHE23 HACD3 COPS9 RTL10 PHKG1 PAQR3 H4C4 STEEP1
RNF7 EREG LRRC20 SLC32A1 LRRN2 SATB1 SMARCD1 SPMIP8 IFNL3 RALGAPB CA6 RIC8B EXTL2 MUS81 SERPINF2 CIMIP2A RAB33B OR6S1 RASA4B HYLS1 UBQLN1 RFXAP TACR1 FILIP1 DMD
HIPK3 PALS2 SHISA5 IL24 PCDH10 ZNF12 MPEG1 PHC1 CALU GNAQ PDP1 ZBTB12 DUOXA2 POR COXFA4L2 IWS1 IMPA2 IL17RB NMNAT1 BORCS6 TRPC7 MINDY4 FUT5 EMILIN2 FBXW12
GLRX3 ZNF543 MAP3K21 NDUFS3 MANF GAA CYP4V2 PIK3R2 ZRANB2 POPDC3 GPX5 GDF10 RUNDC1 TKFC NPHS2 TXNDC9 PRDX5 UCMA ABHD17C P4HTM PTPRG GLIPR1L1 LRP11 TRIM13 POU2F1
KRTAP29-1 AP3M1 CST9 SPMIP10 FBXO4 ZNF582 UBXN6 CD40LG PTH1R ARSI CCNI2 HVCN1 LZTS2 LHX1 PTDSS2 THEM5 GOLGA7 EXOC8 TAF9B FGFBP3 RABL2B CHRNA5 ZAP70 PI15 CYP1B1
IGF2BP2 LOXHD1 STAG2 STK25 COL23A1 GPRC5A PHLDB3 PFN3 PITPNA RNF31 ACSL3 HJV CARNS1 CZIB FNBP1L NOTUM RDH8 POLL NAP1L2 CENPF KRT14 CUEDC1 LAGE3 FUT8 MYL3
PAEP GMIP FIS1 HPS3 CCDC9B MRPS30 OGFR SLC29A4 IGFL2 SIRT3 CREB3L2 HPD ZNF273 FAF1 NSUN7 DQX1 MTSS2 GALNT4 PAGE1 NET1 ZDHHC19 IL1R1 GOLGA6B KCNA3 C8orf88
EDEM2 NYX ATP23 RETREG3 BTBD6 CORO1B RFPL2 EMX1 SRPK1 CEP350 PTPRR CCDC13 PRDM8 UBE2O IFT56 FBXO43 LELP1 MAP1LC3A CCDC88A OR52I1 TGFBI CCNJL STT3B KATNIP ARFGEF3
ZFPL1 CHRNG
